# glucagon receptor binding

Organism: Rattus norvegicus
Source: Gene Ontology annotations
Aspect: molecular function
Evidence codes: IBA biological aspect of ancestor; IDA direct assay

Binding to a glucagon receptor.

Genes annotated directly (2):
- Gcg (glucagon): enables, IDA PMID:12960094; IBA
- Gip (gastric inhibitory polypeptide): enables, IBA

Identifier: GO:0031769
Parent terms: is a G protein-coupled receptor binding
